Organism: Candida albicans SC5314
Source: Candida Genome Database phenotype annotations

Genes whose perturbation gives this phenotype (12):
- BMT1 (Bmt1p): null, homozygous diploid, classical genetics PMID:18234669
- BMT3 (Bmt3p): null, homozygous diploid, classical genetics PMID:18234669
- BMT4 (Bmt4p): null, homozygous diploid, classical genetics PMID:18234669
- BMT5 (Bmt5p): null, homozygous diploid, classical genetics PMID:18234669
- BMT6 (Bmt6p): null, homozygous diploid, classical genetics PMID:18234669
- BMT7 (Bmt7p): null, homozygous diploid, classical genetics PMID:18234669
- BMT8 (Bmt8p): null, homozygous diploid, classical genetics PMID:18234669
- BMT9 (Bmt9p): null, homozygous diploid, classical genetics PMID:18234669
- RFX2 (Rfx2p): null, homozygous diploid, classical genetics PMID:19252121
- RHD1 (Rhd1p): null, homozygous diploid, classical genetics PMID:18234669
- RHR2 (glycerol-1-phosphatase): null, heterozygous diploid, classical genetics PMID:15796987
- UTR2 (Utr2p): null, homozygous diploid, classical genetics PMID:15042589

Phenotype: ionic stress resistance: normal (sodium chloride)
Parent terms: is a ionic stress resistance: normal
